Disease: nephrocalcinosis
Species: Saccharomyces cerevisiae S288C
Database: Alliance of Genome Resources disease annotations
Description: A condition characterized by calcification of the renal tissue itself. It is usually seen in distal RENAL TUBULAR ACIDOSIS with calcium deposition in the DISTAL KIDNEY TUBULES and the surrounding interstitium. Nephrocalcinosis causes RENAL INSUFFICIENCY.
Identifier: DOID:12679
Synonyms: kidney disorder involving deposition of calcium and oxalate or phosphate in the renal tubules; nephrocalcinoses
Parent terms: is a calcinosis; is a kidney disease
Child terms with annotated genes: low molecular weight proteinuria with hypercalciuric nephrocalcinosis (1); midface hypoplasia, hearing impairment, elliptocytosis, and nephrocalcinosis (1)
Evidence codes: IEA electronic annotation

Associated genes (2):
- BDF1 (chromatin-binding protein BDF1): implicated via orthology, IEA based on Brd4 (Mmu)
- BDF2 (Bdf2p): implicated via orthology, IEA based on Brd4 (Mmu)

Further genes annotated to more specific terms (2):
GEF1, YOR289W
